Organism: Homo sapiens
Source: DSigDB
Evidence: PubChem bioassay activity

Targets (4):
- GLS (glutaminase): Potency 0.631 uM
- DRD1 (dopamine receptor D1): Potency 0.0461 uM; Potency 1.0 uM
- EHMT2 (euchromatic histone lysine methyltransferase 2): Potency 6.7016 uM
- TDP1 (tyrosyl-DNA phosphodiesterase 1): Potency 25.929 uM

Compound: SKF 38393
